microRNA set: lung morphogenesis (GO:0060425)
Species: Mus musculus
Database: miEAA, GO Annotations indirect mature

microRNAs (63):
mmu-miR-106a-5p mmu-miR-106b-5p mmu-miR-124-3p mmu-miR-124-5p mmu-miR-125b-1-3p mmu-miR-126a-5p mmu-miR-133a-3p mmu-miR-136-5p mmu-miR-150-5p mmu-miR-155-5p mmu-miR-15a-5p mmu-miR-17-5p mmu-miR-181a-5p mmu-miR-185-5p mmu-miR-1912-3p mmu-miR-1943-5p mmu-miR-196a-5p mmu-miR-196b-5p mmu-miR-1a-3p mmu-miR-200c-3p mmu-miR-204-5p mmu-miR-206-3p mmu-miR-20a-5p mmu-miR-20b-5p mmu-miR-210-3p
mmu-miR-21a-5p mmu-miR-27a-3p mmu-miR-27b-3p mmu-miR-297b-3p mmu-miR-3065-5p mmu-miR-31-5p mmu-miR-324-3p mmu-miR-335-3p mmu-miR-340-5p mmu-miR-344d-3p mmu-miR-344e-3p mmu-miR-3473a mmu-miR-369-3p mmu-miR-374b-5p mmu-miR-378a-3p mmu-miR-410-3p mmu-miR-425-5p mmu-miR-466a-3p mmu-miR-466b-3p mmu-miR-466c-3p mmu-miR-466d-3p mmu-miR-466e-3p mmu-miR-466n-3p mmu-miR-466p-3p mmu-miR-467f
mmu-miR-467g mmu-miR-5101 mmu-miR-653-5p mmu-miR-669a-3-3p mmu-miR-669a-3p mmu-miR-669m-3p mmu-miR-669o-3p mmu-miR-673-5p mmu-miR-758-3p mmu-miR-7b-5p mmu-miR-882 mmu-miR-9-5p mmu-miR-93-5p
